Transcription factor: CXADR (CXADR cell adhesion molecule)
Species: Homo sapiens
Database: TransmiR v3, literature

Repressed microRNAs (1):
- hsa-mir-122: PMID 22815988
